Organism: Homo sapiens
Source: miEAA, miRPathDB GO Biological process mature

microRNAs (1):
- hsa-miR-191-5p

microRNA set: coenzyme biosynthetic process
